microRNA set: astrocyte activation
Species: Mus musculus
Database: miEAA, miRPathDB GO Biological process mature

microRNAs (2):
mmu-miR-1948-3p, mmu-miR-568
